Organism: Arabidopsis thaliana
Source: Gene Ontology annotations
Aspect: cellular component
Evidence codes: IBA biological aspect of ancestor; IEA electronic annotation

Genes annotated directly (2):
- AT5G55070 (Dihydrolipoamide succinyltransferase): part of, IEA
- AT4G26910 (Dihydrolipoamide succinyltransferase): part of, IEA

Genes annotated directly: part of, IBA (6):
AT3G55410, AT4G16155, AT5G65750, LPD1, mtLPD1, mtLPD2

GO term: oxoglutarate dehydrogenase complex
A multi-enzyme complex that catalyzes the oxidative decarboxylation of alpha-ketoglutarate (also known as 2-oxoglutarate) to form succinyl-CoA. The complex comprises multiple copies of three enzymes referred to as E1, E2 and E3: oxoglutarate dehydrogenase (lipoamide) (E1), dihydrolipoamide S-succinyltransferase (E2) and dihydrolipoamide dehydrogenase (E3). Additional proteins may also be present.
Identifier: GO:0045252
Synonyms: alpha-ketoglutarate dehydrogenase complex; dihydrolipoamide S-succinyltransferase complex; KGDHC
Parent terms: is a tricarboxylic acid cycle heteromeric enzyme complex; is a alpha-ketoacid dehydrogenase complex; is a transferase complex
